Relations of Homo sapiens RTN4 in curated interaction databases, through Pathway Commons

RTN4 interacts with ABHD10 (BioGRID) [PMID 35271311]; ABL1 (IntAct) [PMID 17474147]; ACAA2 (BioGRID) [PMID 22939629]; AGR2 (BioGRID) [PMID 30575818]; AIFM1 (BioGRID) [PMID 35271311]; ALDH3A2 (BioGRID) [PMID 35271311]; ANPEP (BioGRID) [PMID 34709727]; APBB1 (IntAct) [PMID 24284412]; ARL6IP1 (IntAct/BioGRID) [PMID 25416956, 26186194, 28514442, 33961781]; ARL6IP5 (IntAct/BioGRID) [PMID 26186194, 28514442, 33961781, 35271311]; ARNT (BioGRID) [PMID 27684187]; ATF2 (IntAct/BioGRID) [PMID 22304920]; ATG101 (BioGRID) [PMID 35271311]; ATIC (BioGRID) [PMID 26344197]; ATL1 (IntAct/BioGRID) [PMID 19665976, 35271311]; ATL2 (BioGRID) [PMID 35271311]; ATL3 (IntAct/BioGRID) [PMID 26186194, 26496610, 28514442, 33961781, 35271311, 35831314]; ATP1A1 (BioGRID) [PMID 35681168]; ATP1B1 (BioGRID) [PMID 26344197, 33961781]; ATP1B2 (IntAct/BioGRID) [PMID 28514442, 33961781]; ATP1B3 (IntAct/BioGRID) [PMID 26186194, 26344197, 28514442, 33961781]; ATP2A1 (BioGRID) [PMID 34079125]; ATP5F1C (BioGRID) [PMID 35271311]; ATP5PO (BioGRID) [PMID 26344197, 35271311]; AXL (BioGRID) [PMID 35022314].
RTN4 interacts with BACE1 (IntAct/BioGRID/HPRD) [PMID 15286784, 16965550]; BAIAP2 (BioGRID) [PMID 21988832]; BCAP31 (BioGRID) [PMID 34079125, 35271311, 35831314]; BCL2 (BIND/BioGRID/HPRD) [PMID 11126360, 17191123]; BCL2L1 (BIND/BioGRID/HPRD) [PMID 11126360]; BCLAF1 (BioGRID) [PMID 35831314]; BDKRB1 (IntAct/BioGRID) [PMID 28298427]; BIRC3 (BioGRID) [PMID 30948266]; BSG (BioGRID) [PMID 34709727]; C6orf47 (BioGRID) [PMID 35271311]; C9orf78 (BioGRID) [PMID 35241646]; CALCOCO2 (BioGRID) [PMID 33545068]; CANX (IntAct/BioGRID) [PMID 29568061]; CAVIN1 (BioGRID) [PMID 35831314]; CAVIN2 (BioGRID) [PMID 35831314]; CCNF (BioGRID) [PMID 36114006]; CCR4 (IntAct/BioGRID) [PMID 28298427]; CDC6 (BIND) [PMID 11126360]; CDH1 (BioGRID) [PMID 25468996]; CEP63 (IntAct) [PMID 35709258]; CERT1 (IntAct/BioGRID/HPRD) [PMID 16189514, 29892012, 31515488]; CFL1 (BioGRID) [PMID 26344197]; CFTR (IntAct) [PMID 36012204]; CHRM4 (IntAct/BioGRID) [PMID 28298427]; CIAO1 (BioGRID) [PMID 37689310].
RTN4 interacts with CIRBP (BioGRID) [PMID 22939629]; CISD2 (BioGRID) [PMID 35271311]; CKAP4 (BioGRID) [PMID 34079125]; CLEC4E (BioGRID) [PMID 34709727]; CLMN (BioGRID) [PMID 35271311]; CLN8 (BioGRID) [PMID 23142642]; CMTM5 (BioGRID) [PMID 33961781]; CNTN1 (HPRD) [PMID 14592966]; CNTN6 (HPRD) [PMID 14592966]; CNTNAP1 (BioGRID/HPRD) [PMID 14592966]; COPA (BioGRID) [PMID 35271311]; COPB2 (BioGRID) [PMID 35271311]; COX5B (BioGRID) [PMID 35271311]; CRMP1 (IntAct/BioGRID/HPRD) [PMID 16169070]; CTBP1 (BioGRID) [PMID 36688959]; CTNNB1 (BioGRID) [PMID 27684187]; CYB5A (BioGRID) [PMID 35271311]; CYB5B (BioGRID) [PMID 35271311]; CYB5R3 (IntAct/BioGRID) [PMID 26186194, 28514442, 31536960, 33961781, 35271311]; CYP51A1 (BioGRID) [PMID 35271311]; CYSLTR2 (IntAct/BioGRID) [PMID 28298427]; DDB1 (BioGRID) [PMID 22939629]; DDX46 (BioGRID) [PMID 26344197]; DERL1 (IntAct/BioGRID) [PMID 22119785, 34079125]; DERL2 (IntAct/BioGRID) [PMID 22119785, 26186194, 33961781].
RTN4 interacts with DHCR24 (BioGRID) [PMID 33961781]; DHRS7 (BioGRID) [PMID 35271311]; DNAJC1 (BioGRID) [PMID 33957083]; DNAJC25 (BioGRID) [PMID 33957083]; DOCK6 (BioGRID) [PMID 35271311]; DOCK7 (BioGRID) [PMID 35271311]; DRD2 (IntAct/BioGRID) [PMID 28298427]; E2F4 (BioGRID) [PMID 35253629]; EEF1D (BioGRID) [PMID 26344197]; EI24 (BioGRID) [PMID 35271311]; EIF3G (BioGRID) [PMID 35831314]; ELOVL5 (BioGRID) [PMID 34079125]; EMC1 (BioGRID) [PMID 27342126]; EMC2 (BioGRID) [PMID 27342126]; EMD (BioGRID) [PMID 34079125]; ENDOD1 (BioGRID) [PMID 35271311]; EP300 (BioGRID) [PMID 33742100]; EPHX1 (BioGRID) [PMID 35271311]; EPPK1 (BioGRID) [PMID 22939629]; ERBB2 (IntAct/BioGRID) [PMID 31980649]; ERBB3 (IntAct/BioGRID) [PMID 31980649]; ERBB4 (IntAct/BioGRID) [PMID 31980649]; ERLIN2 (BioGRID) [PMID 35271311]; ESR2 (BioGRID) [PMID 29509190]; ESYT1 (BioGRID) [PMID 35271311].
RTN4 interacts with ESYT2 (BioGRID) [PMID 35271311]; F2RL1 (IntAct/BioGRID) [PMID 28298427]; FAM210B (BioGRID) [PMID 26186194, 33961781]; FAM241A (IntAct/BioGRID) [PMID 26186194, 28514442, 33961781]; FAM241B (BioGRID) [PMID 33961781]; FPR2 (IntAct/BioGRID) [PMID 28514442, 33961781]; FXR2 (IntAct/BioGRID/HPRD) [PMID 16189514]; FYN (IntAct) [PMID 17474147]; GART (BioGRID) [PMID 35271311]; GJD3 (BioGRID) [PMID 34079125]; GLP1R (BioGRID) [PMID 26272612]; GOLT1B (BioGRID) [PMID 26186194, 33961781]; GP5 (BioGRID) [PMID 33961781]; GPR161 (IntAct/BioGRID) [PMID 28514442, 33961781]; GPR35 (IntAct/BioGRID) [PMID 28298427]; GRHPR (BioGRID) [PMID 26344197]; HADH (BioGRID) [PMID 35271311]; HADHB (BioGRID) [PMID 31536960]; HK1 (BioGRID) [PMID 31536960]; HLA-DPB1 (IntAct/BioGRID) [PMID 21900206]; HMOX2 (BioGRID) [PMID 35271311]; HNRNPM (BioGRID) [PMID 22939629]; HPD (BioGRID) [PMID 33961781]; HSD17B10 (BioGRID) [PMID 26344197]; HSD17B11 (BioGRID) [PMID 34079125].
RTN4 interacts with HSD17B12 (BioGRID) [PMID 35271311]; HSD3B7 (BioGRID) [PMID 34079125]; HSDL1 (BioGRID) [PMID 26186194, 33961781]; HSPA1A (BioGRID) [PMID 32687490]; HSPA1B (BioGRID) [PMID 32687490]; HSPA5 (BioGRID) [PMID 36042349]; HSPA7 (BioGRID) [PMID 32687490]; HTR2C (IntAct/BioGRID) [PMID 28298427, 28514442, 33961781]; HUWE1 (BioGRID) [PMID 25147182]; IFITM1 (BioGRID) [PMID 34709727]; IFITM3 (IntAct/BioGRID) [PMID 30833792, 33961781, 34709727]; IGFBP7 (BioGRID) [PMID 22939629]; ILF3 (BioGRID) [PMID 22939629]; ISG15 (IntAct) [PMID 26259872]; ITGA6 (BioGRID) [PMID 33961781]; ITPRIPL1 (BioGRID) [PMID 35271311]; KCNA1 (BioGRID) [PMID 14592966]; KCNA2 (BioGRID/HPRD) [PMID 14592966]; KCNAB1 (HPRD) [PMID 14592966]; KTN1 (IntAct/BioGRID) [PMID 26186194, 28514442]; LAMA4 (BioGRID) [PMID 21988832]; LETM1 (BioGRID) [PMID 35271311]; LINC01554 (BioGRID) [PMID 30809309]; LMBR1L (BioGRID) [PMID 31073040]; LMNA (BioGRID) [PMID 24623722].
RTN4 interacts with LNPK (BioGRID) [PMID 34079125]; LPAR6 (BioGRID) [PMID 33961781]; LPIN3 (IntAct/BioGRID) [PMID 30021884]; LRCH4 (IntAct/BioGRID) [PMID 16189514, 35271311]; LRPAP1 (IntAct/BioGRID/HPRD) [PMID 16169070]; LRRC59 (BioGRID) [PMID 34079125]; MALL (BioGRID) [PMID 33961781]; MAPK6 (BioGRID) [PMID 26972000]; MAPT (IntAct) [PMID 32812023, 35063084]; MBP (HPRD) [PMID 12377379]; MEP1B (IntAct) [PMID 27180358]; METTL14 (IntAct/BioGRID) [PMID 29507755]; MKRN2 (BioGRID) [PMID 32460013]; MMGT1 (BioGRID) [PMID 27342126]; MOG (BioGRID) [PMID 33961781]; MTCL3 (BioGRID) [PMID 35271311]; NAA40 (BioGRID) [PMID 33916271]; NAPA (IntAct/BioGRID/HPRD) [PMID 16189514]; NCK2 (IntAct) [PMID 16752908]; NDUFAF2 (BioGRID) [PMID 35271311]; NHERF2 (BioGRID) [PMID 22939629]; NME2 (IntAct) [PMID 17353931]; NOLC1 (BioGRID) [PMID 35831314]; NPC1 (BioGRID) [PMID 33144569]; NR1H3 (HPRD) [PMID 16189514].
RTN4 interacts with NR3C1 (BioGRID) [PMID 35124280]; NR4A1 (IntAct/BioGRID) [PMID 21900206]; NSF (BioGRID) [PMID 35271311]; NTRK1 (BioGRID) [PMID 25921289]; NUP155 (BioGRID) [PMID 34079125]; NUS1 (IntAct/DIP) [PMID 16835300]; OAT (BioGRID) [PMID 35271311]; OGT (BioGRID) [PMID 32994395]; OSBPL8 (BioGRID) [PMID 35271311]; PGRMC1 (BioGRID) [PMID 35271311]; PHLPP1 (BioGRID) [PMID 33397691]; PILRB (BioGRID) [PMID 33961781]; PLD3 (BioGRID) [PMID 35007762]; PLEKHF2 (IntAct/BioGRID/HPRD) [PMID 16189514]; PLGRKT (IntAct) [PMID 29568061]; PML (BioGRID) [PMID 34795231]; POMK (IntAct/BioGRID) [PMID 32707033]; POR (BioGRID) [PMID 35271311]; POT1 (IntAct/BioGRID) [PMID 21044950]; PRAF2 (BioGRID) [PMID 26186194, 35271311]; PRKAB1 (IntAct) [PMID 17353931]; PRKD2 (BioGRID) [PMID 30652415]; PRKN (BioGRID) [PMID 35256949]; PRPF4 (BioGRID) [PMID 35831314]; PRR13 (IntAct/BioGRID/HPRD) [PMID 16169070].
RTN4 interacts with PTPN1 (BioGRID) [PMID 32877691, 35271311]; PTPN5 (IntAct/BioGRID) [PMID 28330616, 28675297]; PTRH2 (BioGRID) [PMID 29568061]; RAB10 (BioGRID) [PMID 35271311]; RAB11A (BioGRID) [PMID 34079125, 37232246]; RAB11B (BioGRID) [PMID 35271311]; RAB14 (BioGRID) [PMID 35271311]; RAB18 (BioGRID) [PMID 35271311]; RAB1A (BioGRID) [PMID 35271311]; RAB1B (BioGRID) [PMID 35271311]; RAB21 (BioGRID) [PMID 35271311]; RAB25 (BioGRID) [PMID 37232246]; RAB2A (BioGRID) [PMID 35271311]; RAB33A (IntAct/BioGRID/HPRD) [PMID 16189514]; RAB3A (BioGRID) [PMID 35271311]; RAB3B (BioGRID) [PMID 34079125]; RAB4A (BioGRID) [PMID 34079125, 37232246]; RAB5A (BioGRID) [PMID 34079125]; RAB7A (BioGRID) [PMID 34432599, 35271311]; RAB9A (IntAct/BioGRID) [PMID 29568061, 34079125]; RABAC1 (IntAct/BioGRID) [PMID 28514442, 33961781, 35271311]; RDH11 (BioGRID) [PMID 35271311]; REEP4 (BioGRID) [PMID 35271311]; REEP5 (BioGRID) [PMID 33961781, 34079125, 35271311]; RETREG3 (IntAct/BioGRID) [PMID 28514442, 33961781].
RTN4 interacts with RHBDD1 (BioGRID) [PMID 31177093]; RHBDF2 (BioGRID) [PMID 31177093]; RHOA (BioGRID) [PMID 31871319]; RHOG (BioGRID) [PMID 31871319]; RIGI (BioGRID) [PMID 32513696]; RNF11 (BioGRID) [PMID 31985874]; RNF4 (BioGRID) [PMID 29180619]; RNF41 (BioGRID) [PMID 27353365]; RPA1 (BioGRID) [PMID 24332808]; RPA2 (BioGRID) [PMID 24332808]; RPA3 (BioGRID) [PMID 24332808]; RPN1 (BioGRID) [PMID 34079125]; RPN2 (BioGRID) [PMID 34079125]; RPS27 (IntAct/BioGRID) [PMID 21900206]; RTN1 (IntAct/BioGRID/HPRD) [PMID 15286784, 26186194, 28514442, 33961781, 35271311]; RTN2 (IntAct/BioGRID/HPRD) [PMID 15286784, 26186194, 28514442, 33961781, 35271311]; RTN3 (IntAct/BioGRID/HPRD) [PMID 12811824, 15286784, 16189514, 25416956, 28514442, 32296183 and 2 more]; RTN4IP1 (BIND/BioGRID/HPRD) [PMID 12067236]; RTN4R (BIND/HPRD) [PMID 11201742, 15694321]; RYR3 (IntAct/BioGRID) [PMID 30021884]; S100A16 (BioGRID) [PMID 22939629]; SBNO1 (BioGRID) [PMID 26344197]; SCAMP1 (IntAct/BioGRID) [PMID 26186194, 28514442, 33961781]; SCAMP2 (BioGRID) [PMID 26186194, 33961781]; SCD (BioGRID) [PMID 35271311].
RTN4 interacts with SEC22B (BioGRID) [PMID 35271311]; SEC61B (BioGRID) [PMID 34079125]; SEC62 (BioGRID) [PMID 32788342, 33961781, 34079125]; SEC63 (BioGRID) [PMID 33957083]; SGCZ (IntAct/BioGRID) [PMID 26186194, 28514442, 33961781]; SH3PXD2A (BioGRID) [PMID 26186194, 33961781]; SIRT2 (IntAct/BioGRID) [PMID 17353931]; SLC15A4 (IntAct) [PMID 32433612]; SLC22A4 (BioGRID) [PMID 33961781]; SLC25A10 (BioGRID) [PMID 22939629]; SLC25A5 (BioGRID) [PMID 35271311]; SLMAP (BioGRID) [PMID 35271311]; SMPD2 (BioGRID) [PMID 33961781]; SNCA (BioGRID) [PMID 36634849]; SNX1 (IntAct/BioGRID) [PMID 25416956, 26344197]; SNX12 (BioGRID) [PMID 22939629]; SNX15 (IntAct/BioGRID) [PMID 21516116, 25416956]; SNX2 (BioGRID) [PMID 26344197]; SOCS2 (BioGRID) [PMID 28883622]; SOX2 (BioGRID) [PMID 34732716]; SPG21 (IntAct/BioGRID) [PMID 16189514, 31515488]; SPOP (IntAct/BioGRID) [PMID 26186194, 28514442, 33961781]; SQSTM1 (BioGRID) [PMID 33545068]; SRC (IntAct) [PMID 17474147]; SSR1 (BioGRID) [PMID 34079125].
RTN4 interacts with SSR3 (BioGRID) [PMID 26344197]; STAU1 (BioGRID) [PMID 36232890]; STIM1 (BioGRID) [PMID 34079125]; STRN (BioGRID) [PMID 35271311]; STRN3 (BioGRID) [PMID 35271311]; STX4 (BioGRID) [PMID 34079125]; STX7 (BioGRID) [PMID 34079125]; SVOPL (BioGRID) [PMID 33961781]; SYNCRIP (HPRD) [PMID 16189514]; SYT16 (IntAct/BioGRID) [PMID 25416956, 29892012, 31515488]; SYVN1 (BioGRID) [PMID 31056421]; TACR3 (BioGRID) [PMID 33961781]; TBL2 (BioGRID) [PMID 26186194]; TCOF1 (BioGRID) [PMID 35831314]; TERF1 (IntAct/BioGRID) [PMID 21044950]; TEX2 (BioGRID) [PMID 33961781, 35271311]; TGOLN2 (BioGRID) [PMID 35696571]; TIPARP (BioGRID) [PMID 35439318]; TJP1 (BioGRID) [PMID 22939629]; TM4SF5 (BioGRID) [PMID 33961781]; TM9SF1 (BioGRID) [PMID 33961781]; TMEM128 (IntAct/BioGRID) [PMID 28514442, 33961781]; TMEM169 (BioGRID) [PMID 33961781]; TMEM208 (IntAct/BioGRID) [PMID 28514442, 33961781]; TMEM216 (IntAct/BioGRID) [PMID 26638075].
RTN4 interacts with TMEM222 (IntAct/BioGRID) [PMID 28514442]; TMEM43 (IntAct/BioGRID) [PMID 26186194, 28514442, 33961781]; TMEM65 (BioGRID) [PMID 22939629]; TMEM68 (IntAct/BioGRID) [PMID 28514442, 33961781]; TMEM70 (BioGRID) [PMID 26186194, 33961781]; TMEM88 (BioGRID) [PMID 33961781]; TMPO (BioGRID) [PMID 34079125]; TMPRSS11B (BioGRID) [PMID 34709727]; TMT1A (BioGRID) [PMID 34079125]; TMT1B (IntAct/BioGRID) [PMID 26186194, 28514442, 33961781]; TP53 (BioGRID) [PMID 32807901]; TRAF6 (IntAct) [PMID 17353931]; TRAP1 (BioGRID) [PMID 35271311]; TRIM25 (BioGRID) [PMID 29117863]; TRIM67 (BioGRID) [PMID 36215168]; TSPAN15 (BioGRID) [PMID 33961781]; TUBA4A (HPRD) [PMID 12377379]; UBQLN2 (BioGRID) [PMID 30442662]; UNK (BioGRID) [PMID 25737280]; UQCRC1 (BIND/BioGRID/HPRD) [PMID 12067236]; UQCRC2 (BIND/BioGRID/HPRD) [PMID 12067236]; VAPA (BioGRID) [PMID 26344197, 35271311]; VAPB (BioGRID) [PMID 35271311]; VCP (BioGRID) [PMID 35562734]; VDAC1 (BioGRID) [PMID 35271311].
RTN4 interacts with VIRMA (BioGRID) [PMID 29507755]; VSIG1 (IntAct/BioGRID) [PMID 28514442, 33961781]; WASHC4 (BioGRID) [PMID 26344197]; WWP1 (BioGRID) [PMID 19035836]; WWTR1 (IntAct) [PMID 25416956]; YAP1 (BioGRID) [PMID 25796446, 27684187]; ZDHHC5 (IntAct) [PMID 31402609]; ZFYVE21 (IntAct/BioGRID) [PMID 25416956]; ZPLD1 (IntAct/BioGRID) [PMID 28514442, 33961781]; ZRANB1 (BioGRID) [PMID 35944360].
RTN4 is in a complex with CNTNAP1 (CORUM) [PMID 14592966]; KCNA1 (CORUM) [PMID 14592966]; KCNA2 (CORUM) [PMID 14592966].